Set: increased fear-related response
Species: Mus musculus (genes given as human orthologs)
Database: Harmonizome dataset MPO Gene-Phenotype Associations
Description: greater emotional response related to anticipation of specific pain or danger (Mammalian Phenotype Ontology, MP_0003459)
Link: http://www.informatics.jax.org/searches/Phat.cgi?id=MP:0003459
Set type: phenotype
Association: gene-phenotype associations from phenotyping studies of knockout mice
Measurement: association by various assays depending on phenotype

Genes (12):
- UBR1 (ubiquitin protein ligase E3 component n-recognin 1)
- IL6 (interleukin 6)
- FYN (FYN proto-oncogene, Src family tyrosine kinase)
- TLR3 (toll like receptor 3)
- IFNG (interferon gamma)
- ABCA2 (ATP binding cassette subfamily A member 2)
- TRPC5 (transient receptor potential cation channel subfamily C member 5)
- MAOA (monoamine oxidase A)
- LYPD1 (LY6/PLAUR domain containing 1)
- MECP2 (methyl-CpG binding protein 2)
- AGTR2 (angiotensin II receptor type 2)
- SLITRK1 (SLIT and NTRK like family member 1)
